Solute carrier family 19 member 2 (SLC19A2)
Therapeutic Target Database, literature-reported target

Gene: SLC19A2
Synonyms: Thiamine transporter 1; Thiamine carrier 1; ThTr1; ThTr-1; TRMA; THT1; TC1
Function: High-affinity transporter for the intake of thiamine.

Drugs by highest clinical status
Investigative: [3H]thiamine (modulator)
